# Regulation of RAS by GAPs

Organism: Homo sapiens
Source: miEAA, miRPathDB Reactome mature

microRNAs (12):
hsa-miR-615-3p, hsa-miR-324-5p, hsa-miR-653-5p, hsa-miR-31-5p, hsa-miR-331-3p, hsa-miR-6716-5p, hsa-miR-3117-5p, hsa-miR-651-3p, hsa-miR-99a-5p, hsa-miR-126-3p, hsa-miR-92a-3p, hsa-miR-186-5p
